Organism: Homo sapiens
Source: miEAA, NPInter mature

microRNAs (191):
hsa-miR-100-5p, hsa-miR-103a-2-5p, hsa-miR-106a-3p, hsa-miR-106b-3p, hsa-miR-10a-3p, hsa-miR-10b-3p, hsa-miR-1197, hsa-miR-1207-3p, hsa-miR-1249-3p, hsa-miR-1251-5p, hsa-miR-125a-3p, hsa-miR-1271-3p, hsa-miR-1272, hsa-miR-129-2-3p, hsa-miR-129-5p, hsa-miR-1298-5p, hsa-miR-1304-5p, hsa-miR-1306-3p, hsa-miR-130a-3p, hsa-miR-130b-3p, hsa-miR-132-3p, hsa-miR-133b, hsa-miR-136-3p, hsa-miR-138-2-3p, hsa-miR-140-3p,
hsa-miR-141-3p, hsa-miR-143-3p, hsa-miR-145-3p, hsa-miR-146a-3p, hsa-miR-146b-5p, hsa-miR-147b-3p, hsa-miR-148a-3p, hsa-miR-148b-3p, hsa-miR-149-3p, hsa-miR-150-3p, hsa-miR-151a-3p, hsa-miR-151b, hsa-miR-152-3p, hsa-miR-15b-5p, hsa-miR-16-1-3p, hsa-miR-182-3p, hsa-miR-1825, hsa-miR-184, hsa-miR-185-3p, hsa-miR-186-3p, hsa-miR-188-3p, hsa-miR-18a-3p, hsa-miR-18b-5p, hsa-miR-193b-3p, hsa-miR-194-5p,
hsa-miR-195-3p, hsa-miR-196b-3p, hsa-miR-199a-5p, hsa-miR-199b-5p, hsa-miR-19a-3p, hsa-miR-19b-1-5p, hsa-miR-200a-5p, hsa-miR-20b-3p, hsa-miR-2115-3p, hsa-miR-212-5p, hsa-miR-214-5p, hsa-miR-216a-3p, hsa-miR-216b-5p, hsa-miR-218-1-3p, hsa-miR-22-3p, hsa-miR-221-3p, hsa-miR-28-3p, hsa-miR-296-3p, hsa-miR-299-3p, hsa-miR-29a-5p, hsa-miR-29b-1-5p, hsa-miR-29b-2-5p, hsa-miR-301a-3p, hsa-miR-301b-3p, hsa-miR-302a-3p,
hsa-miR-302b-3p, hsa-miR-302d-3p, hsa-miR-302e, hsa-miR-3064-3p, hsa-miR-3139, hsa-miR-3154, hsa-miR-3162-5p, hsa-miR-3167, hsa-miR-3180-3p, hsa-miR-3184-3p, hsa-miR-3184-5p, hsa-miR-3188, hsa-miR-320b, hsa-miR-320c, hsa-miR-320d, hsa-miR-324-3p, hsa-miR-326, hsa-miR-328-3p, hsa-miR-330-3p, hsa-miR-331-3p, hsa-miR-338-3p, hsa-miR-339-5p, hsa-miR-340-3p, hsa-miR-342-3p, hsa-miR-346,
hsa-miR-362-5p, hsa-miR-365a-3p, hsa-miR-365b-3p, hsa-miR-3666, hsa-miR-3681-3p, hsa-miR-370-3p, hsa-miR-372-3p, hsa-miR-373-3p, hsa-miR-377-3p, hsa-miR-378a-5p, hsa-miR-378b, hsa-miR-378c, hsa-miR-378d, hsa-miR-378e, hsa-miR-378f, hsa-miR-378h, hsa-miR-378i, hsa-miR-422a, hsa-miR-423-3p, hsa-miR-423-5p, hsa-miR-424-5p, hsa-miR-4261, hsa-miR-4269, hsa-miR-4284, hsa-miR-4295,
hsa-miR-431-5p, hsa-miR-4319, hsa-miR-4329, hsa-miR-433-3p, hsa-miR-4429, hsa-miR-452-3p, hsa-miR-454-3p, hsa-miR-4644, hsa-miR-4735-5p, hsa-miR-4770, hsa-miR-485-3p, hsa-miR-486-3p, hsa-miR-491-3p, hsa-miR-493-5p, hsa-miR-494-3p, hsa-miR-495-3p, hsa-miR-497-3p, hsa-miR-500b-5p, hsa-miR-501-3p, hsa-miR-502-5p, hsa-miR-503-3p, hsa-miR-516b-3p, hsa-miR-517-5p, hsa-miR-518a-3p, hsa-miR-519a-3p,
hsa-miR-519b-3p, hsa-miR-519c-3p, hsa-miR-519d-3p, hsa-miR-520a-5p, hsa-miR-520b-3p, hsa-miR-520c-3p, hsa-miR-520d-5p, hsa-miR-520e-3p, hsa-miR-520f-3p, hsa-miR-526b-3p, hsa-miR-527, hsa-miR-532-3p, hsa-miR-539-3p, hsa-miR-5688, hsa-miR-574-3p, hsa-miR-585-3p, hsa-miR-590-3p, hsa-miR-6088, hsa-miR-613, hsa-miR-615-3p, hsa-miR-625-3p, hsa-miR-630, hsa-miR-640, hsa-miR-6504-3p, hsa-miR-665,
hsa-miR-668-3p, hsa-miR-670-5p, hsa-miR-675-5p, hsa-miR-6866-3p, hsa-miR-6884-5p, hsa-miR-6893-3p, hsa-miR-708-3p, hsa-miR-7153-5p, hsa-miR-744-3p, hsa-miR-760, hsa-miR-874-3p, hsa-miR-877-3p, hsa-miR-92a-2-5p, hsa-miR-92b-3p, hsa-miR-93-3p, hsa-miR-96-5p

microRNA set: h19
